microRNA set: OBSL1
Species: Homo sapiens
Database: miEAA, NPInter mature

microRNAs (1):
- hsa-miR-149-3p
